positive regulation of sodium ion export across plasma membrane
Bos taurus, Gene Ontology annotations

Any process that activates or increases the frequency, rate or extent of sodium ion export across the plasma membrane.

Identifier: GO:1903278
Synonyms: positive regulation of sodium ion export from cell; up regulation of sodium ion export from cell; up-regulation of sodium ion export from cell; upregulation of sodium ion export from cell
Parent terms: is a positive regulation of sodium ion transmembrane transport; is a regulation of sodium ion export across plasma membrane
Regulates: positively regulates sodium ion export across plasma membrane
Aspect: biological process
Evidence codes: IBA biological aspect of ancestor; IDA direct assay; IEA electronic annotation

Genes annotated directly (2):
- ATP1B3 (ATPase Na+/K+ transporting subunit beta 3): involved in, IEA
- FXYD1 (FXYD domain containing ion transport regulator 1): involved in, IDA PMID:12657675; IBA; IEA

Genes annotated directly: involved in, IBA (5):
FXYD2, FXYD4, FXYD5, FXYD7, FXYD6
